# short metatarsal

Organism: Homo sapiens
Source: Harmonizome dataset HPO Gene-Disease Associations
Set type: phenotype
Association: gene-phenotype associations by mapping disease genes to disease phenotypes
Measurement: association by data aggregation

Diminished length of a metatarsal bone, with resultant proximal displacement of the associated toe. (Human Phenotype Ontology, HP_0010743)

Genes (32):
- B3GLCT (beta 3-glucosyltransferase)
- CANT1 (calcium activated nucleotidase 1)
- CHSY1 (chondroitin sulfate synthase 1)
- COL2A1 (collagen type II alpha 1 chain)
- DCHS1 (dachsous cadherin-related 1)
- DYM (dymeclin)
- EZH2 (enhancer of zeste 2 polycomb repressive complex 2 subunit)
- FAT4 (FAT atypical cadherin 4)
- FGFR1 (fibroblast growth factor receptor 1)
- FGFR2 (fibroblast growth factor receptor 2)
- FLNA (filamin A)
- FLNB (filamin B)
- GDF5 (growth differentiation factor 5)
- GNAS (GNAS complex locus)
- HDAC4 (histone deacetylase 4)
- HOXA13 (homeobox A13)
- HOXD13 (homeobox D13)
- KCNJ2 (potassium inwardly rectifying channel subfamily J member 2)
- NPR2 (natriuretic peptide receptor 2)
- PDE4D (phosphodiesterase 4D)
- PHYH (phytanoyl-CoA 2-hydroxylase)
- POC1A (POC1 centriolar protein A)
- PORCN (porcupine O-acyltransferase)
- PRKAR1A (protein kinase cAMP-dependent type I regulatory subunit alpha)
- PTHLH (parathyroid hormone like hormone)
- RAB33B (RAB33B, member RAS oncogene family)
- RBPJ (recombination signal binding protein for immunoglobulin kappa J region)
- SALL1 (spalt like transcription factor 1)
- SIL1 (SIL1 nucleotide exchange factor)
- SMARCA2 (SWI/SNF related BAF chromatin remodeling complex subunit ATPase 2)
- TRPS1 (transcriptional repressor GATA binding 1)
- VPS13B (vacuolar protein sorting 13 homolog B)

Link: http://compbio.charite.de/hpoweb/showterm?id=HP:0010743
